Organism: Homo sapiens
Source: miEAA, GO Annotations indirect mature

microRNAs (346):
hsa-miR-93-5p, hsa-miR-576-5p, hsa-miR-676-5p, hsa-miR-1262, hsa-miR-4649-3p, hsa-miR-301a-3p, hsa-miR-519a-3p, hsa-miR-6515-3p, hsa-miR-5684, hsa-miR-6783-5p, hsa-miR-4779, hsa-miR-5006-5p, hsa-miR-196a-5p, hsa-miR-940, hsa-miR-411-5p, hsa-miR-6757-5p, hsa-miR-2355-5p, hsa-miR-513b-3p, hsa-miR-4700-5p, hsa-miR-4524b-3p, hsa-miR-6727-3p, hsa-miR-4263, hsa-miR-218-5p, hsa-miR-372-3p, hsa-miR-4699-3p,
hsa-miR-302c-3p, hsa-miR-1293, hsa-miR-6731-5p, hsa-miR-660-3p, hsa-miR-1272, hsa-miR-4720-3p, hsa-miR-1225-3p, hsa-miR-3165, hsa-miR-5697, hsa-miR-302b-3p, hsa-miR-655-5p, hsa-miR-1915-3p, hsa-miR-6826-3p, hsa-miR-25-5p, hsa-miR-375-3p, hsa-miR-548am-3p, hsa-miR-3671, hsa-miR-34a-5p, hsa-miR-4768-3p, hsa-miR-3157-3p, hsa-miR-4744, hsa-miR-765, hsa-miR-662, hsa-miR-1260b, hsa-miR-4748,
hsa-miR-148b-3p, hsa-miR-615-3p, hsa-miR-329-5p, hsa-miR-548d-5p, hsa-miR-30c-1-3p, hsa-miR-33a-5p, hsa-miR-6778-3p, hsa-miR-4295, hsa-miR-6778-5p, hsa-miR-532-3p, hsa-miR-4755-3p, hsa-miR-183-5p, hsa-miR-194-3p, hsa-miR-4436b-5p, hsa-miR-1976, hsa-miR-4763-5p, hsa-miR-1257, hsa-miR-301b-3p, hsa-miR-4753-5p, hsa-miR-3074-5p, hsa-miR-6849-3p, hsa-miR-520f-3p, hsa-miR-423-3p, hsa-miR-3929, hsa-miR-575,
hsa-miR-1206, hsa-miR-302d-3p, hsa-miR-6509-3p, hsa-miR-6808-5p, hsa-miR-4662b, hsa-miR-6783-3p, hsa-miR-1233-3p, hsa-miR-6747-3p, hsa-miR-7160-5p, hsa-miR-143-5p, hsa-miR-6851-5p, hsa-miR-202-3p, hsa-miR-5187-3p, hsa-miR-3169, hsa-miR-7847-3p, hsa-miR-323a-5p, hsa-miR-324-5p, hsa-miR-21-5p, hsa-miR-1287-3p, hsa-miR-2276-5p, hsa-miR-1304-5p, hsa-miR-634, hsa-miR-454-3p, hsa-miR-766-5p, hsa-miR-876-3p,
hsa-miR-4676-5p, hsa-miR-4286, hsa-miR-130b-3p, hsa-miR-16-5p, hsa-miR-6500-3p, hsa-miR-6745, hsa-miR-378g, hsa-miR-330-3p, hsa-miR-1-3p, hsa-miR-9-5p, hsa-miR-4469, hsa-miR-6893-5p, hsa-miR-208a-3p, hsa-miR-3977, hsa-miR-665, hsa-miR-335-5p, hsa-miR-6771-5p, hsa-miR-27a-5p, hsa-miR-150-5p, hsa-miR-124-3p, hsa-miR-519b-3p, hsa-miR-302a-3p, hsa-miR-6818-3p, hsa-miR-3943, hsa-miR-4776-3p,
hsa-miR-19b-3p, hsa-miR-335-3p, hsa-miR-8089, hsa-miR-4674, hsa-miR-6814-5p, hsa-miR-15b-3p, hsa-miR-3190-5p, hsa-miR-5586-5p, hsa-miR-1343-3p, hsa-miR-6807-5p, hsa-miR-3163, hsa-miR-4797-5p, hsa-miR-4701-3p, hsa-miR-939-3p, hsa-miR-4460, hsa-miR-1245a, hsa-miR-3675-3p, hsa-miR-4310, hsa-miR-6756-5p, hsa-miR-4536-5p, hsa-miR-562, hsa-miR-619-5p, hsa-miR-1260a, hsa-miR-34b-3p, hsa-miR-4724-5p,
hsa-miR-192-5p, hsa-miR-1306-5p, hsa-miR-331-3p, hsa-miR-548ah-3p, hsa-miR-122-5p, hsa-miR-5582-3p, hsa-miR-10b-5p, hsa-miR-3150a-3p, hsa-miR-6827-3p, hsa-miR-520b-3p, hsa-miR-4323, hsa-miR-26b-5p, hsa-miR-548aw, hsa-miR-520d-3p, hsa-miR-642a-5p, hsa-miR-6736-5p, hsa-miR-17-5p, hsa-miR-6764-5p, hsa-miR-3655, hsa-miR-6788-5p, hsa-miR-608, hsa-miR-6884-5p, hsa-miR-6777-3p, hsa-miR-302e, hsa-miR-874-3p,
hsa-miR-3175, hsa-miR-140-5p, hsa-miR-1251-3p, hsa-miR-155-5p, hsa-miR-4464, hsa-miR-877-3p, hsa-miR-939-5p, hsa-miR-526b-5p, hsa-miR-4483, hsa-miR-4293, hsa-miR-485-5p, hsa-miR-195-5p, hsa-miR-4717-3p, hsa-miR-373-3p, hsa-miR-6742-3p, hsa-miR-5590-5p, hsa-miR-181b-5p, hsa-miR-4786-5p, hsa-miR-3658, hsa-miR-5197-3p, hsa-miR-4647, hsa-miR-5579-3p, hsa-miR-106a-5p, hsa-miR-6499-3p, hsa-miR-5089-5p,
hsa-miR-5693, hsa-miR-6771-3p, hsa-miR-6880-5p, hsa-miR-4759, hsa-miR-4437, hsa-miR-4267, hsa-miR-141-5p, hsa-miR-340-5p, hsa-miR-4659a-5p, hsa-miR-6741-5p, hsa-miR-7157-5p, hsa-miR-4635, hsa-miR-22-3p, hsa-miR-548aq-3p, hsa-miR-6089, hsa-miR-4671-3p, hsa-miR-4478, hsa-miR-5094, hsa-miR-450b-5p, hsa-miR-6501-5p, hsa-miR-98-5p, hsa-miR-4423-5p, hsa-miR-548m, hsa-miR-3689d, hsa-miR-182-5p,
hsa-miR-8083, hsa-miR-130b-5p, hsa-miR-4740-3p, hsa-miR-216a-5p, hsa-miR-96-5p, hsa-miR-6766-5p, hsa-miR-519c-3p, hsa-miR-7154-3p, hsa-miR-3614-5p, hsa-miR-548x-3p, hsa-miR-590-5p, hsa-miR-130a-3p, hsa-miR-215-5p, hsa-miR-15b-5p, hsa-miR-93-3p, hsa-miR-23a-3p, hsa-miR-627-3p, hsa-miR-9-3p, hsa-miR-1251-5p, hsa-miR-1249-5p, hsa-miR-3926, hsa-miR-3975, hsa-miR-518a-5p, hsa-miR-338-3p, hsa-miR-5571-5p,
hsa-miR-4659b-5p, hsa-miR-6858-3p, hsa-miR-744-3p, hsa-miR-3127-3p, hsa-miR-6797-5p, hsa-miR-6746-5p, hsa-miR-6756-3p, hsa-miR-6731-3p, hsa-miR-302f, hsa-miR-3922-5p, hsa-miR-4684-5p, hsa-miR-6812-3p, hsa-miR-519d-3p, hsa-miR-499a-5p, hsa-miR-6763-5p, hsa-miR-561-5p, hsa-miR-6749-3p, hsa-miR-6892-3p, hsa-miR-524-5p, hsa-miR-6765-5p, hsa-miR-548c-3p, hsa-miR-1305, hsa-let-7b-5p, hsa-miR-4699-5p, hsa-miR-3188,
hsa-miR-8071, hsa-miR-520c-3p, hsa-miR-520d-5p, hsa-miR-1827, hsa-miR-6769a-3p, hsa-miR-21-3p, hsa-miR-30c-2-3p, hsa-miR-15a-5p, hsa-miR-3135b, hsa-miR-363-5p, hsa-let-7a-5p, hsa-miR-186-5p, hsa-miR-520a-3p, hsa-miR-548aj-3p, hsa-miR-20a-5p, hsa-miR-6894-5p, hsa-miR-527, hsa-miR-938, hsa-miR-4279, hsa-miR-605-5p, hsa-miR-1233-5p, hsa-miR-3666, hsa-miR-4804-3p, hsa-miR-129-5p, hsa-miR-548s,
hsa-miR-129-1-3p, hsa-miR-607, hsa-miR-1343-5p, hsa-miR-1208, hsa-miR-2467-5p, hsa-miR-5698, hsa-miR-6886-3p, hsa-miR-17-3p, hsa-miR-548ae-3p, hsa-miR-1224-3p, hsa-miR-193b-5p, hsa-miR-6506-5p, hsa-miR-203b-5p, hsa-miR-3194-5p, hsa-miR-340-3p, hsa-miR-6878-5p, hsa-miR-4722-3p, hsa-miR-4426, hsa-miR-4651, hsa-miR-3662, hsa-miR-4753-3p, hsa-miR-6825-5p, hsa-miR-3117-3p, hsa-miR-6852-5p, hsa-miR-200a-3p,
hsa-miR-141-3p, hsa-miR-4276, hsa-miR-4259, hsa-miR-4430, hsa-miR-3652, hsa-miR-196b-5p, hsa-miR-5190, hsa-miR-4509, hsa-miR-5003-3p, hsa-miR-4667-5p, hsa-miR-4722-5p, hsa-miR-6718-5p, hsa-miR-320a-3p, hsa-miR-548j-3p, hsa-miR-197-3p, hsa-miR-5692a, hsa-miR-129-2-3p, hsa-miR-8085, hsa-miR-520e-3p, hsa-miR-19a-3p, hsa-miR-504-3p

microRNA set: negative regulation of cytokine production involved in inflammatory response (GO:1900016)
